GO term: nuclear matrix organization
Species: Rattus norvegicus
Database: Gene Ontology annotations
Description: A process that is carried out at the cellular level which results in the assembly, arrangement of constituent parts, or disassembly of the nuclear matrix, the dense fibrillar network lying on the inner side of the nuclear membrane.
Identifier: GO:0043578
Synonyms: nuclear matrix organisation; nucleoskeleton organization
Parent terms: is a nucleus organization
Child terms with annotated genes: nuclear matrix anchoring at nuclear membrane (3)
Aspect: biological process
Evidence codes: ISO sequence orthology; ISS sequence or structural similarity

Shown not to apply (1):
- Tpr (translocated promoter region, nuclear basket protein): involved in, ISS; ISO

Further genes annotated to more specific terms (3):
- Sun1 (Sad1 and UNC84 domain containing 1)
- Syne1 (spectrin repeat containing nuclear envelope protein 1)
- Sun2 (Sad1 and UNC84 domain containing 2)
